# epithelioid sarcoma

Organism: Danio rerio
Source: Alliance of Genome Resources disease annotations
Evidence codes: IEA electronic annotation

A connective tissue cancer that is characterized by the presence of epithelioid cells forming nodular patterns and has material basis in mesenchymal tissue.

Associated genes (2):
- smarcb1a (SWI/SNF related BAF chromatin remodeling complex subunit B1a): marker via orthology, IEA based on SMARCB1 (Hsa)
- smarcb1b (SWI/SNF related BAF chromatin remodeling complex subunit B1b): marker via orthology, IEA based on SMARCB1 (Hsa)

Identifier: DOID:6193
Synonyms: epithelioid cell sarcoma; epithelioid sarcomas
Parent terms: is a sarcoma; is a connective tissue cancer; is a mesenchymal cell neoplasm
